Disease: Memory Disorders
Species: Homo sapiens
Database: DisGeNET, all sources
UMLS: C0025261
Class: Mental or Behavioral Dysfunction

Score 0.3 or more (43):
IGF2, MAPT, APP, ACHE, AVP, BCL2, CHD1, CHRM1, CHRNA7, COMT, DRD2, GABRA5, GRPR, HLA-DPB1, HTR1A, HTR6, HTR7, IL1B, INS, LNPEP, MDK, MIF, NQO2, NPY, PRKN,
PNOC, PSEN1, REL, SLC6A3, SLC6A4, STAT3, SYP, VEGFA, KL, AKAP5, MAGI2, SIGMAR1, HRH3, GIT1, CALY, SPHK2, SLC17A7, SLC17A6

Score 0.1 to 0.3 (8):
ABL1, ADRA1A, CACNA1D, CREB1, CX3CR1, ACE, EGR1, NOS1

Score below 0.1, mostly text-mined (11):
APOE, PDE2A, CNR1, CYP19A1, GSK3B, HTR4, NCOA1, KLK8, CNTNAP2, CPEB1, MIR34C
